# Mecamylamine

Organism: Homo sapiens
Source: Harmonizome dataset CTD Gene-Chemical Interactions
Set type: chemical
Association: gene-chemical associations by manual literature curation
Measurement: association by literature curation

Genes (18):
ACSL6, AKT1, APP, CALB1, CHRNA3, CHRNA4, CHRNA5, CHRNA7, CHRNB2, CHRNB4, CREB1, CXCR4, GATA3, HINT1, JUN, MAPK8, SLC6A3, STAT1

Link: http://ctdbase.org/detail.go?type=chem&acc=D008464
